Organism: Mus musculus
Source: Mouse Genome Informatics, Mammalian Phenotype annotations of single-gene genotypes

Genes whose perturbation gives this phenotype (34):
- b2b2696.1Clo: b2b2696.1Clo/b2b2696.1Clo
- Zic2 (zinc finger protein of the cerebellum 2): Zic2<iso>/Zic2<iso> PMID:29992973
- Enkur (enkurin, TRPC channel interacting protein): Enkur<tm1Hmf>/Enkur<tm1Hmf> PMID:29257953
- Megf8 (multiple EGF-like-domains 8): Megf8<hlb611>/Megf8<hlb611> PMID:19218456; Megf8<hlb611>/Megf8<hlb611> PMID:18043505
- Cfc1 (cryptic, EGF-CFC family member 1): Cfc1<tm1Mms>/Cfc1<tm1Mms> PMID:10521397
- b2b2025Clo: b2b2025Clo/b2b2025Clo
- b2b2696Clo: b2b2696Clo/b2b2696Clo
- Kat6a (K(lysine) acetyltransferase 6A): Kat6a<tm1Avo>/Kat6a<tm1Avo> PMID:16651658
- Rpgrip1l (Rpgrip1-like): Rpgrip1l<tm1a(EUCOMM)Wtsi>/Rpgrip1l<tm1a(EUCOMM)Wtsi>
- Wt1 (WT1 transcription factor): Wt1<tm1Jae>/Wt1<tm1Jae> PMID:10469569
- Fbxw9 (F-box and WD-40 domain protein 9): Fbxw9<tm1a(EUCOMM)Wtsi>/Fbxw9<+>
- Dicer1 (dicer 1, ribonuclease type III): Dicer1<tm1b(EUCOMM)Wtsi>/Dicer1<+>
- Mks1 (MKS transition zone complex subunit 1): Mks1<hlb614>/Mks1<hlb614> PMID:21045211
- Prdm4 (PR domain containing 4): Prdm4<tm1b(EUCOMM)Hmgu>/Prdm4<tm1b(EUCOMM)Hmgu>
- Dnah5 (dynein, axonemal, heavy chain 5): Dnah5<hlb612>/Dnah5<hlb612> PMID:18037990; Dnah5<b2b2925Clo>/Dnah5<b2b2925Clo>
- Tlx1 (T cell leukemia, homeobox 1): Tlx1<tm1Sjk>/Tlx1<tm1Sjk> PMID:7908720; Tlx1<tm1Thr>/Tlx1<tm1Thr> PMID:7555717; Tlx1<tm1.1(cre/ERT2)Rygo>/Tlx1<tm1.1(cre/ERT2)Rygo> PMID:25283275
- Pcgf3 (polycomb group ring finger 3): Pcgf3<TgTn(sb-cHS4,Tyr)2349AOve>/Pcgf3<TgTn(sb-cHS4,Tyr)2349AOve>
- Pkd2 (polycystin 2, transient receptor potential cation channel): Pkd2<tm1Dwo>/Pkd2<tm1Dwo> PMID:12062060
- Drc1 (dynein regulatory complex subunit 1): Drc1<b2b1654Clo>/Drc1<b2b1654Clo>
- Pbx1 (pre B cell leukemia homeobox 1): Pbx1<tm1Mlc>/Pbx1<tm1Mlc> PMID:11468159
- Nkx3-2 (NK3 homeobox 2): Nkx3-2<tm1.1Tlu>/Nkx3-2<tm1.1Tlu> PMID:10572046; Nkx3-2<tm1Bobh>/Nkx3-2<tm1Bobh> PMID:10449756; Nkx3-2<tm1Tno>/Nkx3-2<tm1Tno> PMID:10886375; 1 more
- Dh (dominant hemimelia): Dh/Dh PMID:14444358; Dh/Dh<+> PMID:14444358; Dh/Dh<+> PMID:194980
- Sox11 (SRY (sex determining region Y)-box 11): Sox11<tm1Weg>/Sox11<tm1Weg> PMID:15254231; Sox11<tm1.2Vlf>/Sox11<tm1.2Vlf> PMID:20596238
- Ap1b1 (adaptor protein complex AP-1, beta 1 subunit): Ap1b1<b2b1660Clo>/Ap1b1<b2b1660Clo>
- Chtop (chromatin target of PRMT1): Chtop<tm1a(EUCOMM)Wtsi>/Chtop<tm1a(EUCOMM)Wtsi>
- Tcf21 (transcription factor 21): Tcf21<tm1Eno>/Tcf21<tm1Eno> PMID:10944221; Tcf21<tm2Eno>/Tcf21<tm2Eno> PMID:10944221
- b2b386.1Clo: b2b386.1Clo/b2b386.1Clo
- Ccdc39 (coiled-coil domain containing 39): Ccdc39<b2b2025.1Clo>/Ccdc39<b2b2025.1Clo>
- Daw1 (dynein assembly factor with WDR repeat domains 1): Daw1<b2b1584Clo>/Daw1<b2b1584Clo>
- Foxh1 (forkhead box H1): Foxh1<b2b2662Clo>/Foxh1<b2b2662Clo>
- Cyp2c23 (cytochrome P450, family 2, subfamily c, polypeptide 23): b2b386Clo/b2b386Clo
- Ift140 (intraflagellar transport 140): Ift140<b2b1283Clo>/Ift140<b2b1283Clo>
- Odad3 (outer dynein arm docking complex subunit 3): Odad3<tm1b(EUCOMM)Hmgu>/Odad3<tm1b(EUCOMM)Hmgu> PMID:31383820
- Nkx2-3 (NK2 homeobox 3): Nkx2-3<tm1Hha>/Nkx2-3<tm1Hha> PMID:10207146; Nkx2-3<tm1Rph>/Nkx2-3<tm1Rph> PMID:10926756

Phenotype: absent spleen
missing organ that functions to filter blood and to store red corpuscles and platelets
Identifier: MP:0000690
Synonyms: absence of spleen; asplenia; splenic agenesis
Parent terms: is a abnormal spleen morphology
